glycogen metabolic process
Arabidopsis thaliana, Gene Ontology annotations

The chemical reactions and pathways involving glycogen, a polydisperse, highly branched glucan composed of chains of D-glucose residues in alpha-(1->4) glycosidic linkage, joined together by alpha-(1->6) glycosidic linkages.

Identifier: GO:0005977
Synonyms: glycogen metabolism
Parent terms: is a energy reserve metabolic process; is a glucan metabolic process
Child terms with annotated genes: glycogen biosynthetic process (9); glycogen catabolic process (12)
Aspect: biological process
Evidence codes: IBA biological aspect of ancestor

Genes annotated directly (2):
- UGP1 (UDP-GLUCOSE PYROPHOSPHORYLASE 1): involved in, IBA
- UGP2 (UDP-glucose pyrophosphorylase 2): involved in, IBA

Further genes annotated to more specific terms (21):
- ADG1 (ADP glucose pyrophosphorylase 1)
- APG12B (Ubiquitin-like superfamily protein)
- APL1 (ADP glucose pyrophosphorylase large subunit 1)
- APL2 (ADPGLC-PPase large subunit)
- APL3 (Glucose-1-phosphate adenylyltransferase family protein)
- APL4 (Glucose-1-phosphate adenylyltransferase family protein)
- APS2
- AtATG18a (Transducin/WD40 repeat-like superfamily protein)
- ATG10 (autophagocytosis-associated family protein)
- ATG12A (Ubiquitin-like superfamily protein)
- ATG18B (autophagy 18 B-like protein)
- ATG18C (autophagy-like protein)
- ATG18D (autophagy 18 D-like protein)
- ATG2
- ATG3 (autophagy 3 (APG3))
- EMB2729 (Alpha amylase family protein)
- G18E (autophagy-related protein 18E)
- PHS1
- PHS2 (alpha-glucan phosphorylase 2)
- SBE2.1 (starch branching enzyme 2.1)
- SBE2.2 (starch branching enzyme 2.2)
